Gene list: Increased Circulating VLDL Cholesterol Level MP:0005145
Species: Mus musculus
Database: Enrichr library MGI Mammalian Phenotype Level 4 2024
Set type: genes associated with a phenotype
Resource: http://www.informatics.jax.org/

Genes (22):
Lepr C1qtnf2 Cyp27a1 Lep Ppard Pltp Pon1 Lrp5 Txnip Scp2 Bbs4 Ldlr Apoa5 Echdc1 Bmal1 Alox5 Sirt3 Gpihbp1 Ces1g Cpe Apoe Lpl
